# protein phosphatase inhibitor activity

Organism: Canis lupus familiaris
Source: Gene Ontology annotations
Aspect: molecular function
Evidence codes: IBA biological aspect of ancestor; IEA electronic annotation

Binds to and stops, prevents or reduces the activity of a protein phosphatase.

Genes annotated directly (1):
- ENSA (endosulfine alpha): enables, IBA; IEA

Genes annotated directly: enables, IBA (4):
A0A8I3MLK6 LOC100684762 A0A8I3QRP8 LOC488909

Genes annotated directly: enables, IEA (20):
- A0A8I3S1E4
- ARPP19 (cAMP regulated phosphoprotein 19)
- CIP2A (cellular inhibitor of PP2A)
- CRY2 (cryptochrome circadian regulator 2)
- LGALS3 (galectin 3)
- LMTK2 (lemur tyrosine kinase 2)
- MGAT5 (alpha-1,6-mannosylglycoprotein 6-beta-N-acetylglucosaminyltransferase)
- PHACTR1 (phosphatase and actin regulator 1)
- PHACTR2 (phosphatase and actin regulator 2)
- PHACTR3 (phosphatase and actin regulator 3)
- PPME1 (protein phosphatase methylesterase 1)
- PPP1R10 (protein phosphatase 1 regulatory subunit 10)
- PPP1R14A (protein phosphatase 1 regulatory inhibitor subunit 14A)
- PPP1R14B (protein phosphatase 1 regulatory inhibitor subunit 14B)
- PPP1R14C (protein phosphatase 1 regulatory inhibitor subunit 14C)
- PPP1R14D (protein phosphatase 1 regulatory inhibitor subunit 14D)
- PPP1R17 (protein phosphatase 1 regulatory subunit 17)
- PPP1R1C (protein phosphatase 1 regulatory inhibitor subunit 1C)
- PPP4R4 (protein phosphatase 4 regulatory subunit 4)
- YWHAE (tyrosine 3-monooxygenase/tryptophan 5-monooxygenase activation protein epsilon)

Genes annotated directly: enables, IEA; IBA (4):
PPP1R1A, PPP1R1B, PPP1R2, PPP1R2C

Further genes annotated to more specific terms (5):
PABIR2, PABIR3, PPP1R11, PPP1R8, TPRN

Identifier: GO:0004864
Synonyms: phosphoprotein phosphatase inhibitor activity
Parent terms: is a phosphatase inhibitor activity; is a protein phosphatase regulator activity
Child terms with annotated genes: protein serine/threonine phosphatase inhibitor activity (12)
